Gene list: taste bud
Species: Homo sapiens
Database: Harmonizome dataset TISSUES Text-mining Tissue Protein Expression Evidence Scores
Description: An end organ mediating the sensation of taste and lying chiefly in the epithelium of the tongue. (BRENDA Tissue and Enzyme Source Ontology, BTO_0000989)
Set type: tissue
Association: protein-tissue associations from automated text-mining of biomedical literature
Measurement: association by text-mining

Genes (195):
GNAT3, PLCB2, TRPM5, PKD1L3, TAS1R2, PKD2L1, FFAR4, TAS1R3, TAS2R38, CA6, NTF4, CALHM1, P2RX2, TMEM44, TAS1R1, TAS2R30, BDNF, CALHM3, GRM4, CALCA, ASCL1, TAC1, P2RX3, MCTP1, SHH,
CALHM2, ENO2, ENTPD2, TAS2R14, SCARB2, NTF3, FFAR1, CD36, KCNK16, PANX1, VAMP2, SCARB1, ALKBH1, TRPV1, CAP2, CALB1, SYNGR1, GRM1, TAS2R16, CALB2, ANO7, KRT8, NRCAM, UBQLN3, GAD1,
SIX1, NPS, CCK, GNA14, CLCN4, CAP1, GRIK4, NCAM1, RIC8B, MBOAT4, PTCH1, ANKK1, KRT33A, GAL, ASIC1, HES6, LCN1, FXYD6, RIC8A, NPY, SYNGR2, KCNK1, GOPC, KRT20, DST,
POU3F1, DBH, SPRR2A, SNAP25, GRM2, TRPM8, SIX4, KRT18, KCNK5, VIP, TRPM4, GDF5, SNAP23, LEPR, TPH1, NTRK2, STC1, LPAR5, ABCC9, PTDSS2, GNAI3, SLC2A14, NGF, KCNK3, SCNN1D,
DNAH8, ITGB8, VSNL1, ABRA, ITGB6, AQP10, GNAI2, NCK1, ADCY8, PCBP1, FOXRED1, ITGB7, UBC, GPRC6A, CA2, GCG, SLC18A3, PANX3, TH, RPS27A, PLCB4, SLC6A11, SLC29A1, HCN4, SV2B,
CCKAR, KCNK18, SYT1, NKX2-2, SCN9A, PYY, UBB, CLDN8, KCNB2, GPR4, GDNF, GRM3, NGFR, GRIK1, GAP43, GRP, ITGB4, PANX2, STIM1, ELP1, DDC, PROX1, CASR, CLDN6, ADCY2,
ALPG, ALPL, ALPP, STATH, SYP, SCGN, FRY, SYN2, IL10RA, GNAQ, ACTN2, ESPN, CNTN6, KRT14, BCHE, NPW, CHGA, ADORA2B, GRM8, TRPV4, CA3, GRIA4, PAX1, PHOX2A, KCNQ1,
CNTFR, TRPA1, ASIC2, SOX2, SST, SYN3, CCNB2, REEP5, METTL13, TRPV3, ATP2A3, SPRY2, GRIA1, PVALB, SCNN1B, RHOA, GFRA1, NTS, KRT7, OR10A4
